# phosphopantothenoylcysteine decarboxylase activity

Organism: Bos taurus
Source: Gene Ontology annotations
Aspect: molecular function
Evidence codes: IBA biological aspect of ancestor; IEA electronic annotation

Catalysis of the reaction: N-[(R)-4-phosphonatopantothenoyl]-L-cysteinate + H+ = CO2 + pantetheine 4'-phosphate.

Genes annotated directly (1):
- PPCDC (phosphopantothenoylcysteine decarboxylase): enables, IBA; IEA

Identifier: GO:0004633
Parent terms: is a carboxy-lyase activity
